Transcription factor: ZNF22 (zinc finger protein 22)
Species: Homo sapiens
Database: ChEA3 tissue library, colon
Content: genes co-expressed with the factor in samples of this tissue

Co-expressed genes (300):
ZNF137P, NDUFV2P1, RP11-134G8.6, RP11-74C1.2, ZNF550, PCBP2, TRAV8-3, CH17-13I23.3, RP11-464D20.2, ZCCHC18, RP11-453E17.3, AC007272.3, RP11-12A20.4, PTMAP4, ZNF816-ZNF321P, RP1-152L7.5, SEPTIN2, RPL23AP34, R3HDM2, RP4-777O23.3, AC108938.5, RP11-756A22.7, TRGV2, ZNF761, HMGN2P27,
RP11-1223D19.1, RPL23AP51, VPS11, RP11-236F9.2, FAM187B2P, HNRNPA1P62, AL078584.1, EXO5, RPS21P4, AC007389.1, RPL7P60, ZNF883, AC092573.2, KRT73, GCSHP3, AC023908.1, ZNF256, RP11-495P10.10, ST3GAL1P1, PDE4DIPP4, TSTD3P, IFT70B, ZNF337, HNRNPA1P68, CDRT15,
ZNF845, RP1-37E16.12, BET1L, KIAA0040, RPL13AP7, ORAI3, RP11-763B22.3, ZFP92, RP11-266K4.1, RP11-141C7.2, AKR1C7P, RP11-6B6.3, ZNF415, KCNC2, OVCA2, PFN1P6, HNRNPA1P76, ANTXRLP1, GLUD1P3, BMS1P12, ULK4P2, U82670.9, PSPC1P1, GLUD1P2, RP11-27I1.4,
RP11-403P17.5, ACR, RP11-295P9.13, RPSAP41, ANOS2P, RP11-119D9.4, PGAM2, HCG27, TPBGL, RBMY2EP, RP11-23J9.7, ENPP7P2, ZNF32, AC244489.1, RP5-1099D15.1, TRGV4, C5orf67, SIGLEC22P, RP3-465N24.5, NUP210P3, SEC22B, ACOT6, HNRNPA1P70, CTD-2313N18.7, AC009120.3,
PTMAP3, AC213203.1, SEC16B, FSTL5, CTC-459F4.6, DEFB109D, SERTM2, AC055876.1, CCPG1, RP11-204M4.2, AC092798.2, RP3-511B24.5, RP11-262H14.11, SPDYE18, IFITM4P, GFOD3P, AC010642.2, IDSP1, PPP1R2P1, OR5BK1P, RP11-50E11.2, CCDC192, SNX18P26, RP11-686G8.1, CTXN2,
RP13-512J5.1, HMGN2P47, GLUD1P6, RP11-343C2.9, CLDN34, RP11-303G3.6, AC131097.4, MIPEPP3, RP11-369J21.13, AC144568.4, RP11-157L3.6, ERLEC1P1, RP11-1221G12.2, GIMD1, RP11-382B18.5, RP11-15B24.3, AC090958.5, RP11-481L19.3, TRGV1, RP11-84A14.6, OR8T1P, RP11-403I13.9, KIF28P, ENPP7P3, CTC-295J13.3,
TP53TG3D, RP11-643G16.4, DEFB109B, RP11-481L19.2, PZP2P, PGBD4P3, RP13-210D15.4, RP11-403I13.4, AC007228.8, FAM238A, DEFB131A, RP1-172N19.1, OR2C3, KRT89P, RP11-885B4.2, RP11-77K12.5, RP11-141C7.5, AC016582.2, RP11-697N18.3, CTD-2207L17.1, OR2A1, MOXD2P, AC004381.8, ENPP7P7, FAM91A3P,
HMGN2P35, PFN1P3, AP005242.1, RP11-12A20.11, GABARAPL3, RP11-248C1.3, RNASE3, MS4A15, HMGN2P38, OR5AH1P, DEFB109A, FAM25G, PLGLA, CEACAM20, PARP4P3, RP11-894J14.5, RP11-433C9.3, CTD-2574D22.6, PDZK1P1, AC007283.4, GOLGA8M, H1-12P, AC114737.3, AC025263.3, RP13-210D15.9,
SLC25A24P1, VMA12, DASS-23B5.1, XX-FW81066F1.2, GPR79P, LINC00674, SULT1A3, RP11-690I21.3, RP11-64D22.5, GRIFIN, OR52H2P, RP11-214K3.25, PTP4A1P6, C1QTNF3-AMACR, CYP4A26P, RP11-108M9.5, AC130709.1, KRT18P60, RBMY2TP, RP11-529H20.3, NBPF5P, ZNF839P1, TMED11P, RP11-23J9.6, RP11-343C2.7,
KRTAP5-2, RBM4B, PRSS51, RAB28P5, TTC36, RPL23AP2, UBE2L2, MGAT2, PPP1R2P2, HSFY2, CSPG4P13, RP11-106M3.2, PFN1P4, OR7E13P, SPINK7, FAM25A, RP11-949J7.8, RBBP4P1, RP11-264F23.1, TDH, RFPL1, RP11-404P21.9, FAM27B, TRAJ53, RNF2P1,
AC073135.8, CICP6, SMIM10L2B, RP11-402G3.5, MRPS6P2, ABCB1, STRIP1, HCG22, COL6A4P2, OR52V1P, MED28P7, AC010547.9, RP4-614O4.11, AP002884.2, RP11-267J23.4, RP11-17M15.2, UBE2Q2P11, CPLX3, ZNF512, RP3-370M22.8, PFN1P10, YTHDF3, FAM25BP, KLRA1P, HMGB1P35,
RP11-645C24.4, SIGLEC16, MRPL35P3, BMS1P7, ENPP7P4, MGAM2, RP11-74M13.5, RP11-113C12.4, RP11-727A23.8, RP11-474N8.9, NUS1P2, CCDC179, RP11-505K9.4, AC097374.2, BP-2171C21.2, CH17-478G19.2, RP11-192I24.1, RIOX1, ZNF140, PDZK1, UOX, NKX2-2, GS1-124K5.8, NINJ2, NIPA2P1
